PCNA-Dependent Long Patch Base Excision Repair
Homo sapiens, Harmonizome dataset Reactome Pathways 2024

Link: https://reactome.org/PathwayBrowser/#/R-HSA-5651801
Set type: pathway
Association: protein-pathway associations from curated pathways
Measurement: association by literature curation

Genes (21):
- RFC1 (replication factor C subunit 1)
- FEN1 (flap structure-specific endonuclease 1)
- RFC5 (replication factor C subunit 5)
- POLE3 (DNA polymerase epsilon 3, accessory subunit)
- RPA3 (replication protein A3)
- RPA2 (replication protein A2)
- RFC4 (replication factor C subunit 4)
- APEX1 (apurinic/apyrimidinic endodeoxyribonuclease 1)
- RPA1 (replication protein A1)
- RFC2 (replication factor C subunit 2)
- POLD2 (DNA polymerase delta 2, accessory subunit)
- POLD3 (DNA polymerase delta 3, accessory subunit)
- POLD1 (DNA polymerase delta 1, catalytic subunit)
- POLD4 (DNA polymerase delta 4, accessory subunit)
- RFC3 (replication factor C subunit 3)
- POLB (DNA polymerase beta)
- POLE4 (DNA polymerase epsilon 4, accessory subunit)
- PCNA (proliferating cell nuclear antigen)
- POLE2 (DNA polymerase epsilon 2, accessory subunit)
- LIG1 (DNA ligase 1)
- POLE (DNA polymerase epsilon, catalytic subunit)
